Gene list: Citric Acid Cycle (TCA Cycle) R-HSA-71403
Species: Homo sapiens
Database: Enrichr library Reactome 2022
Set type: genes taking part in a curated pathway
Resource: https://reactome.org/download-data

Genes (21):
MDH2, SDHA, LDHD, SUCLG2, SUCLA2, LDLR, PCDHGA5, SUCLG1, OGDH, IDH3G, IDH3A, IDH2, FAHD1, IDH3B, PCDHB11, ACO2, CS, SDHB, SDHD, NNT, DLST
